PMC5486373 F1
Homo sapiens, Enrichr library PFOCR Pathways 2023

Study: PMC5486373
Set type: genes read from a pathway figure of a published paper
Resource: https://pfocr.wikipathways.org/

Genes (32):
- CDKN1B (cyclin dependent kinase inhibitor 1B)
- BNIP3L (BCL2 interacting protein 3 like)
- DRAM1 (DNA damage regulated autophagy modulator 1)
- ULK1 (unc-51 like autophagy activating kinase 1)
- TGFBR2 (transforming growth factor beta receptor 2)
- IGF1R (insulin like growth factor 1 receptor)
- TRPM3 (transient receptor potential cation channel subfamily M member 3)
- STK11 (serine/threonine kinase 11)
- TFAP2A (transcription factor AP-2 alpha)
- CAMKK2 (calcium/calmodulin dependent protein kinase kinase 2)
- MTOR (mechanistic target of rapamycin kinase)
- RHEB (Ras homolog, mTORC1 binding)
- CDKN1A (cyclin dependent kinase inhibitor 1A)
- PTEN (phosphatase and tensin homolog)
- HMGB1 (high mobility group box 1)
- HMGB2 (high mobility group box 2)
- FUNDC1 (FUN14 domain containing 1)
- STAT3 (signal transducer and activator of transcription 3)
- RICTOR (RPTOR independent companion of MTOR complex 2)
- RPS6KB2 (ribosomal protein S6 kinase B2)
- DUSP4 (dual specificity phosphatase 4)
- APRT (adenine phosphoribosyltransferase)
- TSC2 (TSC complex subunit 2)
- RPTOR (regulatory associated protein of MTOR complex 1)
- FOXO3 (forkhead box O3)
- TP53 (tumor protein p53)
- DUSP5 (dual specificity phosphatase 5)
- TSC1 (TSC complex subunit 1)
- UCP2 (uncoupling protein 2)
- TIGAR (TP53 induced glycolysis regulatory phosphatase)
- SIRT1 (sirtuin 1)
- CDK2 (cyclin dependent kinase 2)
